microRNA set: positive regulation of glucose mediated signaling pathway (GO:1902661)
Species: Homo sapiens
Database: miEAA, GO Annotations indirect mature

microRNAs (17):
hsa-let-7b-5p, hsa-miR-155-5p, hsa-miR-381-3p, hsa-miR-218-5p, hsa-miR-206, hsa-miR-342-5p, hsa-miR-222-3p, hsa-miR-1-3p, hsa-miR-98-5p, hsa-miR-192-5p, hsa-miR-215-5p, hsa-miR-139-5p, hsa-miR-34a-5p, hsa-miR-671-5p, hsa-miR-21-5p, hsa-miR-615-3p, hsa-miR-16-5p
